Organism: Saccharomyces cerevisiae
Source: YeastEnrichr library GO Cellular Component 2018
Set type: genes annotated to a Gene Ontology cellular component

Genes (18):
SFT2, GNT1, FAR11, OCH1, OPT2, ANP1, ECM30, SFT1, GEA2, SWH1, FAR3, GOT1, GEF1, VPS74, SAC1, GEA1, GOS1, GDT1

Gene set: Golgi cisterna (GO:0031985)
